# PMC10326020-41467 2023 39729 MOESM17 ESM.xlsx-TGFB1 up-ATP8B2

Organism: Homo sapiens
Source: Enrichr library Rummagene signatures
Set type: gene sets mined from supplementary tables of open-access papers
Resource: https://rummagene.com/

Labelled up (451):
ABR ABTB2 ACKR3 ACSL4 ACTN1 ADAM12 ADAM19 ADAMTS1 ADAMTS15 ADAMTS6 ADCY7 ADGRG1 AFAP1L1 AFAP1L2 ALDH1L2 ALOX5AP AMIGO2 ANGPTL4 ANO4 ANTXR2 ANXA6 ANXA8 ANXA8L1 APBB2 ARF4
ARHGEF18 ARHGEF40 ARID5A ARL4C ATOSB ATP6V0A4 ATP8A2 AXL B3GALNT1 B3GNT3 BMERB1 BPGM BTN2A1 BTN2A2 BTN2A3P C5AR2 CALR CALU CAP1 CAP2 CAPN2 CAVIN1 CCDC107 CCDC80 CCDC9B
CCN2 CCNJL CD70 CDH2 CDH4 CDK14 CDK18 CDKN2D CDR2 CEACAM1 CEACAM5 CEACAM6 CEACAM7 CERCAM CFAP251 CHRNB1 CHST11 CHST15 CLDN1 CLIC3 CLU CMTM3 CNN3 CNTNAP1 COL27A1
COL4A1 COL4A2 COL7A1 COL8A1 CORO1A CORO2B CORO6 CPNE2 CREB3 CREB3L2 CSRP1 CST6 CXCL1 CXCL2 CXCL3 CYFIP2 CYTH1 DAB2 DAPK3 DAPP1 DBNDD2 DDAH1 DDAH2 DENND3 DGKI
DHRS2 DIXDC1 DMBT1 DNAJB2 DNAJB5 DOCK10 DRAM1 DUSP8 EDN1 EFNA1 EHD1 EMP3 EPCAM EPHB2 EPPK1 FADS2 FADS3 FAM114A1 FAM167A FAM241B FAP FAXDC2 FBLIM1 FBLN5 FBN1
FBXO2 FGD6 FGF1 FGF2 FGF5 FHOD3 FLI1 FLNB FLOT2 FMNL1 FN1 FNDC3B FNDC4 FOLR2 FOLR3 FRMD6 FSTL1 FSTL3 FXYD5 GALNT10 GALNT3 GALNT6 GAS6 GDF11 GDPD5
GFPT2 GJA5 GPAM GPR161 GRAMD1B GSN HBEGF HERPUD1 HMGB3 HMOX1 HOMER3 HSD11B1 HYI IER3 IFNLR1 IGF1R IGFBP7 IGFL2 IGFL3 IGFL4 IKBIP IL15 IL1A IL1B IL23A
IL6 IL7R ILK INAVA INPP4B ITGA1 ITGAV ITGB2 ITGB3 ITGB6 IVNS1ABP JAG1 JUN KDELR3 KIF3C KIRREL1 KLC3 KLF6 KLHL25 KRT8 L1CAM LAMA3 LAMB3 LARGE2 LARP6
LBH LCAT LCP1 LGALS1 LHFPL6 LIF LIMCH1 LMCD1 LPAR5 LTBP2 MAGED1 MAGED2 MANF MAP1B MARCKSL1 MATN3 MCAM MCF2 MELTF MFAP5 MICAL1 MICAL2 MISP MLLT11 MMP14
MMP19 MMP2 MMP9 MOB3B MRC2 MROH6 MSMO1 MSN MSRB3 MT1X MT2A MVD MYADM MYD88 MYH15 MYH9 MYL7 MYL9 MYO7B NAGK NCEH1 NCF2 NEDD9 NEURL1B NKX3-1
NLGN2 NLRP1 NLRP3 NOL4L NRIP3 NTN4 NUAK1 NUAK2 OCIAD2 ODAPH ORAI2 P2RX4 P4HA2 P4HA3 PAK3 PALLD PAPSS2 PARP12 PCDH1 PDCD1LG2 PDGFA PDGFB PDGFC PDLIM7 PDPN
PDXK PDZK1 PDZK1P1 PEA15 PEAR1 PGM2L1 PGM3 PHLDB1 PIK3CD PJA1 PLAU PLAUR PLCB4 PLCH2 PLEKHO1 PLIN3 PLK2 PLK3 PLOD1 PLOD2 PLXDC2 PMEPA1 PODXL POGLUT3 POSTN
PPBP PPP2R2B PPP2R5B PRICKLE2 PRR5L PRSS23 PSG1 PSG3 PSG4 PSG6 PSG7 PSG8 PSG9 PSMD2 PTGS2 PTPRF PTPRK PVR PXDC1 PXDN QSOX1 RAB43 RABAC1 RAET1E RAET1G
RAET1L RASSF7 RBMS2 RELB RETREG1 RFTN1 RHBDF1 RHOB RHOC RHOF ROBO4 RRAS RRBP1 RTN2 RTN4R SCARA3 SCG5 SCHIP1 SDCBP2 SEC24D SELENOM SEMA3C SEMA4C SEMA7A SEPTIN5
SERPINE2 SERTAD4 SH2D2A SIRPA SLAMF9 SLC12A4 SLC16A13 SLC16A2 SLC27A6 SLC29A1 SLC35C1 SLC35F3 SLC37A1 SLC39A13 SLC41A2 SLC44A2 SLC45A3 SLC46A3 SLC4A3 SLC52A1 SLC52A2 SLC7A2 SLCO2A1 SMCO4 SMOX
SMURF2 SNAI1 SOCS2 SOX4 SP140 SP140L SPARC SPOCD1 SPOCK1 SPRED3 SSR3 STARD10 STXBP1 SUSD4 SYDE1 SYNC SYNPO TAGLN TAGLN2 TCEAL3 TCEAL5 TCP11L1 TENM4 TGFB1I1 TGFB2
TGFBI TGFBR1 TGM2 TIMP2 TM4SF19 TMC6 TMCC2 TMED7 TMED7-TICAM2 TMED9 TMEM132A TMEM139 TMEM154 TMEM265 TMEM40 TMEM54 TMEM92 TMEM98 TMSB4X TNC TNFAIP1 TNFAIP2 TNFAIP3 TOM1 TP53I11
TP53INP2 TRIB3 TRIO TSPAN5 TUBB2A TUBB2B TUFT1 UACA UBTD1 UCN2 ULBP1 ULBP2 ULBP3 UTRN VASN VCAN VEGFA VIM VSTM2L WNT3 WNT5A WNT7A WNT9A ZEB1 ZFP57
ZNF185

Study: PMC10326020
